Organism: Homo sapiens
Source: Rat Genome Database Pathway Ontology annotations
Evidence codes: IAGP association of genotype and phenotype; IEA electronic annotation; ISO sequence orthology; ISS sequence or structural similarity; TAS traceable author statement

Genes annotated directly (9):
- UBE2N (ubiquitin conjugating enzyme E2 N): ISO PMID:11020223
- A2M (alpha-2-macroglobulin): TAS PMID:9697696
- UBE2G1 (ubiquitin conjugating enzyme E2 G1): ISO PMID:11020223
- UBE2D4 (ubiquitin conjugating enzyme E2 D4): ISO PMID:11020223
- SNCA (synuclein alpha): IEA from KEGG; ISS PMID:11572944
- UBE2D2 (ubiquitin conjugating enzyme E2 D2): ISS PMID:11020223
- UBE2D3 (ubiquitin conjugating enzyme E2 D3): ISO PMID:11020223
- UBE2I (ubiquitin conjugating enzyme E2 I): ISS PMID:11020223
- PSEN2 (presenilin 2): IAGP PMID:10976645; IEA from KEGG

Genes annotated directly: IEA from KEGG (157):
MME, PPP3CA, ADAM10, CYC1, MAPT, NDUFS6, UQCRFS1, UQCR10, TNF, CALML3, IL1B, ATF6, ATP5F1B, GRIN2A, NDUFB3, NDUFA2, PLCB4, NDUFA1, LRP1, NDUFA12, PLCB3, GAPDH, NDUFV3, NDUFA9, NDUFAB1,
ATP5MC3, NDUFA6, COX7B, NDUFV1, NOS1, CASP8, COX4I2, COX8C, ERN1, ATP2A3, COX5B, COX5A, COX7B2, PLCB1, APP, BACE2, ATP5F1E, APAF1, PPP3R1, CACNA1C, ITPR1, COX6A2, ATP5PF, CACNA1D, ATP5F1D,
PPP3CB, NDUFA8, CACNA1S, CASP9, UQCRC1, SDHA, NDUFS2, NDUFB6, CALML5, CAPN2, SDHD, APH1A, NDUFS7, ATP2A2, MAPK3, COX4I1, NDUFA5, GSK3B, UQCRH, ATP5PD, NDUFB11, NDUFB4, IDE, SDHB, BID,
COX7C, CHP2, FAS, NDUFB9, NDUFS5, NDUFB5, CASP7, FADD, ATP5PO, UQCRB, CYCS, PLCB2, NDUFA13, ATP5MC2, COX6C, UQCR11, BACE1, NDUFC2, GNAQ, PPP3CC, UQCRQ, ITPR2, CALM1, ATP5F1A, NDUFS4,
NDUFA10, ADAM17, CASP3, ITPR3, COX8A, PSEN1, CDK5, CDK5R1, NDUFV2, NDUFB7, NCSTN, MAPK1, COX6B1, COXFA4, COXFA4L2, NDUFA11, SDHC, NDUFB2, CACNA1F, TNFRSF1A, UQCRC2, APBB1, LPL, GRIN2B, COX6B2,
NDUFA3, CALM3, CALM2, NAE1, GRIN2D, COX6A1, COX7A1, NDUFS3, NDUFB10, COX7A2, GRIN1, EIF2AK3, ATP5PB, ATP5F1C, NDUFS8, NDUFB8, NDUFS1, COX7A2L, PSENEN, CAPN1, NDUFB1, HSD17B10, ATP2A1, RYR3, APOE,
BAD, GRIN2C, ATP5MC1, CALML6, NDUFA7, PPP3R2, NDUFC1

Pathway: Alzheimer's disease pathway
A mostly sporadic, late-onset condition affecting the central nervous system, that is the most prevalent neurodegenerative disease and the most common form of dementia. It is characterized by the presence of amyloid plaques and fibril tangles. Possible pathways affected range from protein mis-folding and aggregation, to oxidative stress and impaired metal homeostasis.
Identifier: PW:0000015
Synonyms: Alzheimer disease pathway
Parent terms: is a neurodegenerative pathway
